Relations of Homo sapiens TIPRL in curated interaction databases, through Pathway Commons

TIPRL interacts with ACAD10 (BioGRID) [PMID 26344197]; ACOX3 (BioGRID) [PMID 35831314]; ANKFY1 (BioGRID) [PMID 35831314]; APP (BioGRID) [PMID 21832049]; AQP12B (BioGRID) [PMID 33961781]; ARHGAP44 (BioGRID) [PMID 26344197]; ATP6V1A (BioGRID) [PMID 22939629, 26344197]; AURKA (BioGRID) [PMID 32989298]; CAPZA1 (BioGRID) [PMID 35831314]; CAPZB (BioGRID) [PMID 35831314]; CCNF (BioGRID) [PMID 33729478, 36114006]; CCT2 (BioGRID) [PMID 35831314]; CCT5 (BioGRID) [PMID 35831314]; CCT6A (BioGRID) [PMID 35831314]; CFTR (IntAct) [PMID 36012204]; COMMD2 (BioGRID) [PMID 26344197]; COMMD4 (BioGRID) [PMID 26344197]; CORO1B (BioGRID) [PMID 26344197]; CORO1C (BioGRID) [PMID 26344197]; CREB1 (BioGRID) [PMID 35831314]; CSE1L (BioGRID) [PMID 26344197]; CTSC (BioGRID) [PMID 35831314]; CUL3 (IntAct/BioGRID) [PMID 21145461]; DNAJA4 (BioGRID) [PMID 24981860]; DUSP8 (BioGRID) [PMID 27432908].
TIPRL interacts with DYNLT1 (IntAct/BioGRID) [PMID 27173435]; DYNLT2B (IntAct/BioGRID) [PMID 27173435]; EEF1AKMT3 (BioGRID) [PMID 23349634]; EFL1 (BioGRID) [PMID 35831314]; EGLN3 (BioGRID) [PMID 26972000]; EIF4A3 (BioGRID) [PMID 26344197]; FASLG (BioGRID) [PMID 33961781]; FUCA1 (IntAct/BioGRID) [PMID 28514442, 33961781]; GBF1 (BioGRID) [PMID 31519766]; GDA (BioGRID) [PMID 26344197]; GOLPH3 (BioGRID) [PMID 26344197]; GTF2I (BioGRID) [PMID 35831314]; HSPA1A (BioGRID) [PMID 32687490]; HSPA1B (BioGRID) [PMID 32687490]; HSPA7 (BioGRID) [PMID 32687490]; HSPA8 (BioGRID) [PMID 32687490]; HUWE1 (BioGRID) [PMID 25147182]; IARS1 (BioGRID) [PMID 26344197]; IGBP1 (IntAct/BioGRID) [PMID 23892082, 26344197]; ITLN1 (IntAct/BioGRID) [PMID 28514442, 33961781]; KDM6B (BioGRID) [PMID 30224337]; L3MBTL1 (IntAct/BioGRID) [PMID 24981860]; LARS1 (BioGRID) [PMID 26344197]; LMNA (BioGRID) [PMID 22412018]; LRRK2 (IntAct) [PMID 31046837].
TIPRL interacts with MAFB (BioGRID) [PMID 31822558]; MCMBP (BioGRID) [PMID 26344197]; MSH2 (BioGRID) [PMID 26344197]; NAA40 (BioGRID) [PMID 33916271]; NPEPL1 (BioGRID) [PMID 26344197]; NT5DC2 (BioGRID) [PMID 35831314]; NTRK1 (BioGRID) [PMID 25921289]; OPTN (BioGRID) [PMID 33545068]; PABPC1 (BioGRID) [PMID 35831314]; PLCG1 (BioGRID) [PMID 26344197]; PPP2CA (IntAct/BioGRID) [PMID 17384681, 22167190, 23892082, 26344197]; PPP2CB (IntAct/BioGRID) [PMID 16085932, 26344197, 27880917]; PPP2R1A (IntAct/BioGRID) [PMID 28330616, 33961781]; PPP4C (IntAct/BioGRID) [PMID 16085932, 17353931, 17384681, 18614045, 27880917]; PPP4R2 (IntAct/BioGRID) [PMID 16085932, 18614045, 28330616, 28514442, 33961781]; PPP6C (IntAct/BioGRID) [PMID 16085932, 17384681, 24255178, 27880917]; PPP6R3 (BioGRID) [PMID 26344197]; PRDX1 (BioGRID) [PMID 22939629]; PRDX2 (BioGRID) [PMID 22939629]; PRDX3 (BioGRID) [PMID 35831314]; PRKAR1A (BioGRID) [PMID 35831314]; PRKN (BioGRID) [PMID 35256949, 35987950]; PRNP (IntAct/BioGRID) [PMID 29791485]; PRPF19 (BioGRID) [PMID 35831314]; PSMB7 (BioGRID) [PMID 35831314].
TIPRL interacts with PTPDC1 (BioGRID) [PMID 27432908, 28675297]; PTPN18 (BioGRID) [PMID 33961781]; PUF60 (BioGRID) [PMID 35831314]; RAB11A (BioGRID) [PMID 37232246]; RAB25 (BioGRID) [PMID 37232246]; RAD50 (BioGRID) [PMID 35831314]; RECQL4 (BioGRID) [PMID 29229926]; RHBDD1 (BioGRID) [PMID 31177093]; RHBDF2 (BioGRID) [PMID 31177093]; RICTOR (BioGRID) [PMID 35973513]; RNF20 (BioGRID) [PMID 35831314]; RNF40 (BioGRID) [PMID 35831314]; RPS6KB1 (BioGRID) [PMID 35831314]; SH3BP1 (BioGRID) [PMID 26344197]; SLX4 (IntAct) [PMID 19596235]; SORD (BioGRID) [PMID 22939629]; SRM (BioGRID) [PMID 26344197]; SSB (BioGRID) [PMID 35831314]; SSU72 (BioGRID) [PMID 22939629]; TAF6 (BioGRID) [PMID 35831314]; TFG (BioGRID) [PMID 35831314]; TIPARP (BioGRID) [PMID 35439318]; TLN1 (BioGRID) [PMID 35831314]; TPP2 (BioGRID) [PMID 26344197]; TRIM67 (BioGRID) [PMID 36215168].
TIPRL interacts with UCHL5 (BioGRID) [PMID 26344197]; UFL1 (BioGRID) [PMID 32545848]; UROD (BioGRID) [PMID 26344197]; XPNPEP1 (BioGRID) [PMID 22939629, 26344197]; XRCC6 (BioGRID) [PMID 30585729]; ZC3H7A (BioGRID) [PMID 30995489]; ZKSCAN1 (BioGRID) [PMID 24981860]; ZNF146 (BioGRID) [PMID 24981860].